Hepatic Stellate Cells
Rattus norvegicus, miEAA, miRWalk Organs mature

microRNAs (9):
rno-miR-132-3p, rno-miR-146a-5p, rno-miR-150-5p, rno-miR-15b-5p, rno-miR-16-5p, rno-miR-194-5p, rno-miR-200a-3p, rno-miR-27a-3p, rno-miR-27b-3p
